ARHGAP1 (Homo sapiens): relations recorded in curated interaction databases

ARHGAP1 interacts with ACBD5 (BioGRID) [PMID 34079125]; ACE2 (BioGRID) [PMID 34709727]; ACLY (BioGRID) [PMID 35831314]; ADGRB2 (HPRD) [PMID 14697242]; AGR2 (BioGRID) [PMID 30575818]; AGTRAP (IntAct/BioGRID) [PMID 21516116]; AIFM1 (BioGRID) [PMID 35831314]; AIMP2 (BioGRID) [PMID 35831314]; AKAP1 (BioGRID) [PMID 34079125]; ANKFY1 (BioGRID) [PMID 34079125]; AP1B1 (BioGRID) [PMID 26344197]; AP1G1 (BioGRID) [PMID 35831314]; AP1M1 (BioGRID) [PMID 35831314]; ARF6 (BioGRID) [PMID 34079125]; ARHGAP8 (BIND) [PMID 12944407]; ARL15 (BioGRID) [PMID 35844135]; ATG9A (BioGRID) [PMID 34369648]; ATP2A1 (BioGRID) [PMID 34079125]; B3GAT1 (BioGRID) [PMID 34079125]; BCAP31 (BioGRID) [PMID 34079125]; BICD2 (BioGRID) [PMID 28718761]; BNIP2 (BIND/IntAct/BioGRID/HPRD) [PMID 10551883, 10954711, 11741952, 15652341, 29997244]; BNIPL (BIND/BioGRID/HPRD) [PMID 11741952, 12901880]; BSG (BioGRID) [PMID 34709727]; CANX (IntAct/BioGRID) [PMID 29568061].
ARHGAP1 interacts with CAPZA1 (BioGRID) [PMID 26344197]; CAV1 (BioGRID) [PMID 34079125]; CCDC22 (BioGRID) [PMID 26344197]; CCR1 (BioGRID) [PMID 33961781]; CDC42 (BIND/IntAct/DIP/BioGRID/HPRD) [PMID 9262406, 9268338, 9338791, 9407060, 9427749, 9535855 and 6 more]; CDH1 (BioGRID) [PMID 25468996]; CDK15 (IntAct/BioGRID) [PMID 28514442, 33961781]; CFTR (IntAct) [PMID 36012204]; CHEK2 (IntAct/BioGRID) [PMID 21988832]; CHMP3 (BioGRID) [PMID 35831314]; CKAP4 (BioGRID) [PMID 34079125]; CLEC4E (BioGRID) [PMID 34709727]; CLTC (BioGRID) [PMID 35831314]; CTTN (BioGRID) [PMID 35831314]; CUL4A (BioGRID) [PMID 35831314]; CXADR (BioGRID) [PMID 34079125]; DERL1 (BioGRID) [PMID 34079125]; DIRAS3 (BioGRID) [PMID 34079125]; DKC1 (BIND) [PMID 10551883, 10799524]; DNAJC1 (BioGRID) [PMID 33957083]; DNAJC25 (BioGRID) [PMID 33957083]; DNAJC3 (BioGRID) [PMID 35831314]; DNAJC5 (BioGRID) [PMID 33957083]; DNAJC7 (BioGRID) [PMID 33957083]; DPP4 (BioGRID) [PMID 34709727].
ARHGAP1 interacts with DUSP22 (BioGRID) [PMID 28675297]; DYNC1LI2 (BioGRID) [PMID 28718761]; EBAG9 (BioGRID) [PMID 34079125]; EEF1A1 (BioGRID) [PMID 35831314]; EGFR (IntAct/BioGRID) [PMID 24797263, 35384245]; ELOC (BioGRID) [PMID 26344197]; ELOVL5 (BioGRID) [PMID 34079125]; EMD (BioGRID) [PMID 34079125]; EPB41L1 (HPRD) [PMID 14697242]; EPB41L2 (BioGRID) [PMID 35831314]; EPRS1 (BioGRID) [PMID 35831314]; ERGIC1 (BioGRID) [PMID 34079125]; FAM81B (BioGRID) [PMID 33961781]; FBXO25 (IntAct/BioGRID) [PMID 26186194, 28514442, 33961781]; FGB (IntAct/BioGRID) [PMID 28514442, 33961781]; FGFR1 (IntAct/BioGRID) [PMID 35384245]; FGFR4 (IntAct/BioGRID) [PMID 35384245]; FHIP1A (IntAct) [PMID 34882091]; FHIP1B (IntAct) [PMID 34882091]; FHIP2A (IntAct) [PMID 34882091]; FIS1 (BioGRID) [PMID 32877691]; FNDC5 (BioGRID) [PMID 33961781]; FOXR2 (IntAct/BioGRID) [PMID 26186194, 28514442, 33961781]; FSD1 (IntAct/BioGRID) [PMID 26186194, 28514442, 33961781]; FTH1 (BioGRID) [PMID 26344197].
ARHGAP1 interacts with GCH1 (BioGRID) [PMID 33961781]; GFPT1 (BioGRID) [PMID 26344197]; GJA1 (BioGRID) [PMID 34079125]; GJD3 (BioGRID) [PMID 34079125]; GOLPH3 (BioGRID) [PMID 35831314]; GOT1 (BioGRID) [PMID 33961781]; HEXA (BioGRID) [PMID 35831314]; HNRNPDL (BioGRID) [PMID 35831314]; HNRNPR (BioGRID) [PMID 35831314]; HRAS (IntAct) [PMID 30194290]; HSD17B11 (BioGRID) [PMID 34079125]; HSD3B7 (BioGRID) [PMID 34079125]; HSPA1A (BioGRID) [PMID 32687490, 35831314]; HSPA1B (BioGRID) [PMID 32687490, 35831314]; HSPA7 (BioGRID) [PMID 32687490, 35831314]; HSPA8 (BioGRID) [PMID 32687490]; IFITM1 (BioGRID) [PMID 34709727]; IFITM3 (BioGRID) [PMID 34709727]; IGF1R (IntAct/BioGRID) [PMID 35384245]; INSR (IntAct/BioGRID) [PMID 35384245]; IRF2BP1 (BioGRID) [PMID 26344197]; ITPR1 (HPRD) [PMID 14697242]; KIF1B (HPRD) [PMID 14697242]; KRAS (IntAct/BioGRID) [PMID 30194290, 34079125]; LAMP1 (IntAct/BioGRID) [PMID 29568061, 34079125].
ARHGAP1 interacts with LAMP2 (BioGRID) [PMID 34079125]; LAMP3 (BioGRID) [PMID 34079125]; LAMTOR1 (BioGRID) [PMID 34079125]; LARS1 (BioGRID) [PMID 26344197]; LCOR (IntAct) [PMID 35914814]; LINC01554 (BioGRID) [PMID 30809309]; LMAN1 (BioGRID) [PMID 34079125]; LNPK (BioGRID) [PMID 34079125]; LONP1 (BioGRID) [PMID 35831314]; LRRC59 (BioGRID) [PMID 34079125]; MARCKS (BioGRID) [PMID 34079125]; MARS1 (BioGRID) [PMID 35831314]; MBNL1 (BioGRID) [PMID 33961781]; MSN (BioGRID) [PMID 35831314]; MTCH2 (BioGRID) [PMID 32877691]; MTNR1B (IntAct/BioGRID) [PMID 26514267]; NIBAN2 (BioGRID) [PMID 35831314]; NMD3 (BioGRID) [PMID 26344197]; NRAS (IntAct/BioGRID) [PMID 30194290]; NRSN1 (BioGRID) [PMID 33961781]; NTNG1 (BioGRID) [PMID 33961781]; NTRK3 (IntAct/BioGRID) [PMID 35384245]; OCIAD1 (BioGRID) [PMID 32877691]; OCLN (BioGRID) [PMID 34079125]; OGT (BioGRID) [PMID 32994395].
ARHGAP1 interacts with OTULINL (BioGRID) [PMID 31056421]; PANX1 (BioGRID) [PMID 34079125]; PFKP (BioGRID) [PMID 26344197]; PHF11 (BioGRID) [PMID 33961781]; PIK3R1 (BioGRID) [PMID 8253717]; PINK1 (BioGRID) [PMID 33961781]; PIPSL (BioGRID) [PMID 33961781]; PLOD2 (BioGRID) [PMID 35831314]; PPAT (BioGRID) [PMID 26344197]; PPM1H (IntAct/BioGRID) [PMID 27880917]; PPP1CA (IntAct) [PMID 25593058]; PPP2R2B (BioGRID) [PMID 33961781]; PRKN (BioGRID) [PMID 35256949, 35509820]; PRR11 (BioGRID) [PMID 33961781]; PSME1 (BioGRID) [PMID 35831314]; PTPN1 (BioGRID) [PMID 32877691]; PTPN11 (HPRD) [PMID 15169898]; PXMP2 (BioGRID) [PMID 34079125]; RAB11A (BioGRID) [PMID 34079125, 37232246]; RAB25 (BioGRID) [PMID 37232246]; RAB2A (BioGRID) [PMID 34079125]; RAB35 (BioGRID) [PMID 34079125]; RAB3B (BioGRID) [PMID 34079125]; RAB4A (BioGRID) [PMID 34079125, 37232246]; RAB5A (BioGRID) [PMID 34079125].
ARHGAP1 interacts with RAB5C (BioGRID) [PMID 34079125]; RAB9A (BioGRID) [PMID 34079125]; RAC1 (BioGRID) [PMID 9535855, 14749388, 31871319]; RAC2 (BioGRID) [PMID 31871319]; RAC3 (BioGRID) [PMID 31871319]; RAN (IntAct) [PMID 29748336]; RASA1 (HPRD) [PMID 9034330]; RDX (BioGRID) [PMID 35831314]; REEP5 (BioGRID) [PMID 34079125]; RHBDD1 (BioGRID) [PMID 31177093]; RHOA (BIND/IntAct/BioGRID/HPRD) [PMID 9338791, 9407060, 9535855, 9548756, 11927263, 14749388 and 4 more]; RHOB (BioGRID) [PMID 31871319, 34079125]; RHOC (IntAct/BioGRID/HPRD) [PMID 16189514, 31871319, 35271311]; RHOD (BioGRID) [PMID 31871319]; RHOF (BioGRID) [PMID 31871319]; RHOG (IntAct/BioGRID) [PMID 31871319, 33513601]; RHOH (BioGRID) [PMID 31871319]; RHOJ (BioGRID) [PMID 31871319]; RHOQ (BioGRID) [PMID 31871319]; RND2 (BioGRID) [PMID 31871319]; RNMT (BioGRID) [PMID 35831314]; RPN1 (BioGRID) [PMID 34079125]; RPN2 (BioGRID) [PMID 34079125]; RPRD1B (BioGRID) [PMID 35831314]; RUVBL2 (BioGRID) [PMID 26344197].
ARHGAP1 interacts with SARAF (BioGRID) [PMID 33961781]; SEC61B (BioGRID) [PMID 34079125]; SEC62 (BioGRID) [PMID 34079125]; SEPTIN7 (BioGRID) [PMID 35831314]; SERPINH1 (BioGRID) [PMID 35831314]; SETX (IntAct/BioGRID) [PMID 28514442, 33961781]; SH3GL1 (IntAct/BioGRID) [PMID 32296183]; SLC25A46 (BioGRID) [PMID 32877691]; SMARCD3 (HPRD) [PMID 14697242]; SNCA (BioGRID) [PMID 36634849]; SOX2 (IntAct/BioGRID) [PMID 23667531]; SRC (BioGRID/HPRD) [PMID 8253717]; SRGAP1 (IntAct/BioGRID) [PMID 32203420]; SSR1 (BioGRID) [PMID 34079125]; SSUH2 (BioGRID) [PMID 33961781]; ST7 (BioGRID) [PMID 29395067]; STAU1 (BioGRID) [PMID 36232890]; STIM1 (BioGRID) [PMID 34079125]; STK4 (IntAct) [PMID 23386615]; STX17 (BioGRID) [PMID 33961781]; STX4 (BioGRID) [PMID 34079125]; STX6 (BioGRID) [PMID 34079125]; STX7 (BioGRID) [PMID 34079125]; SWSAP1 (IntAct) [PMID 31665741]; SYVN1 (BioGRID) [PMID 31056421].
ARHGAP1 interacts with TARDBP (BioGRID) [PMID 35831314]; TAX1BP1 (BioGRID/HPRD) [PMID 14697242, 33545068]; TCTN2 (IntAct/BioGRID) [PMID 26638075]; TES (BioGRID) [PMID 28378594]; TEX101 (IntAct/BioGRID) [PMID 30097533]; TFRC (BioGRID) [PMID 34709727]; TGFBR2 (BioGRID) [PMID 33961781]; TGOLN2 (IntAct/BioGRID) [PMID 29568061]; TMEM17 (IntAct/BioGRID) [PMID 26638075]; TMEM216 (IntAct/BioGRID) [PMID 26638075]; TMPO (BioGRID) [PMID 34079125]; TMPRSS11B (BioGRID) [PMID 34709727]; TMPRSS4 (BioGRID) [PMID 34709727]; TMT1A (BioGRID) [PMID 34079125]; TRIM25 (BioGRID) [PMID 29117863]; TRIM67 (BioGRID) [PMID 36215168]; TUBA4A (HPRD) [PMID 14697242]; U2AF2 (BioGRID) [PMID 35831314]; UBA1 (BioGRID) [PMID 26344197, 35831314]; UPK1A (BioGRID) [PMID 33961781]; XPO1 (BioGRID) [PMID 26673895]; XPO7 (IntAct) [PMID 29748336]; ZFPL1 (BioGRID) [PMID 34079125].